Organism: Mus musculus
Source: TransmiR v3, ChIP-seq

Level 1: binding at a predicted promoter (1):
mmu-mir-101c

Transcription factor: Prm1 (protamine 1)
